# Notch binding

Organism: Gallus gallus
Source: Gene Ontology annotations
Aspect: molecular function
Evidence codes: IBA biological aspect of ancestor; IEA electronic annotation

Binding to a Notch (N) protein, a surface receptor.

Genes annotated directly (4):
- ATRNL1 (attractin like 1): enables, IBA
- JAG2 (jagged canonical Notch ligand 2): enables, IEA; IBA
- JAG1 (jagged canonical Notch ligand 1): enables, IEA; IBA
- DLK2 (delta like non-canonical Notch ligand 2): enables, IBA

Genes annotated directly: enables, IEA (12):
- CCN3 (cellular communication network factor 3)
- HIF1AN (hypoxia inducible factor 1 alpha subunit inhibitor)
- CHAC1 (ChaC glutathione specific gamma-glutamylcyclotransferase 1)
- CUL3 (cullin 3)
- NCOR2 (nuclear receptor corepressor 2)
- DTX1 (deltex E3 ubiquitin ligase 1)
- ADAM17 (ADAM metallopeptidase domain 17)
- DLL1 (delta like canonical Notch ligand 1)
- SNW1 (SNW domain containing 1)
- AAK1 (AP2 associated kinase 1)
- KCTD10 (potassium channel tetramerization domain containing 10)
- NOTCH1 (notch 1)

Genes annotated directly: enables, IBA; IEA (5):
- DNER (delta/notch like EGF repeat containing)
- DLL4 (delta like canonical Notch ligand 4)
- TCIM (transcriptional and immune response regulator)
- GALNT11 (polypeptide N-acetylgalactosaminyltransferase 11)
- MEGF10 (multiple EGF like domains 10)

Identifier: GO:0005112
Synonyms: N binding; Notch receptor binding
Parent terms: is a signaling receptor binding
